MYBPC2 (Homo sapiens): relations recorded in curated interaction databases

MYBPC2 interacts with ACTN2 (IntAct/BioGRID) [PMID 23414517]; AGO2 (BioGRID) [PMID 29955039]; ALK (BioGRID) [PMID 14968112]; AMOT (IntAct/BioGRID) [PMID 23414517]; AOC3 (IntAct/BioGRID) [PMID 23414517]; CCT6A (IntAct/BioGRID) [PMID 23414517]; CMYA5 (IntAct/BioGRID) [PMID 23414517]; COL12A1 (IntAct/BioGRID) [PMID 23414517]; DST (IntAct/BioGRID) [PMID 23414517]; DYSF (IntAct/BioGRID) [PMID 23414517]; FLNB (IntAct/BioGRID) [PMID 23414517]; FLNC (IntAct/BioGRID) [PMID 23414517]; FSD2 (IntAct/BioGRID) [PMID 23414517]; GABARAP (IntAct/BioGRID) [PMID 23414517]; GAS7 (IntAct/BioGRID) [PMID 23414517]; HDAC6 (BioGRID) [PMID 35676659]; HSPA1A (IntAct/BioGRID) [PMID 23414517]; HSPA1B (IntAct/BioGRID) [PMID 23414517]; HSPA7 (BioGRID) [PMID 23414517]; ITGB5 (IntAct/BioGRID) [PMID 23414517]; LATS1 (BioGRID) [PMID 33961781]; MAD2L2 (IntAct/BioGRID) [PMID 23414517]; MECOM (BioGRID) [PMID 33961781]; MSN (IntAct/BioGRID) [PMID 23414517]; MYBPC1 (IntAct/BioGRID) [PMID 23414517].
MYBPC2 interacts with MYBPH (HPRD) [PMID 12154082]; MYH8 (IntAct/BioGRID) [PMID 23414517]; MYOM2 (IntAct/BioGRID) [PMID 23414517]; NF2 (IntAct/BioGRID) [PMID 23414517]; PA2G4 (IntAct/BioGRID) [PMID 30021884]; PCDH12 (IntAct/BioGRID) [PMID 23414517]; PCNA (IntAct) [PMID 26030842]; PDE4DIP (IntAct/BioGRID) [PMID 23414517]; RANBP2 (IntAct/BioGRID) [PMID 23414517]; RSPH6A (BioGRID) [PMID 33961781]; SDCBP (IntAct/BioGRID) [PMID 23414517]; SGCG (IntAct/BioGRID) [PMID 23414517]; TRIM63 (IntAct/BioGRID) [PMID 23414517]; TRIP11 (IntAct/BioGRID) [PMID 23414517]; TSPAN33 (BioGRID) [PMID 33961781]; TTN (IntAct/BioGRID) [PMID 23414517]; TULP3 (IntAct/BioGRID) [PMID 23414517].